Disease: ocular albinism with sensorineural deafness
Species: Rattus norvegicus
Database: Rat Genome Database disease ontology annotations
Description: An ocular albinism that is characterized by deafness and vestibular dysfunction and has material basis in digenic inheritance of a mutation in the transcription factor gene MITF on chromosome 3p13 and in the tyrosinase TYR gene on chromosome 11q14.3 that MITF regulates.
Identifier: DOID:0090100
Synonyms: autosomal recessive Waardenburg syndrome type 2, with ocular albinism; autosomal recessive Waardenburg syndrome type II, with ocular albinism; deafness and ocular albinism; digenic Waardenburg syndrome/albinism; digenic Waardenburg syndrome/ocular albinism; digenic Waardenburg syndrome type 2A with ocular albinism
Parent terms: is a ocular albinism 1; is a autosomal dominant disease; is a digenic disease; is a sensorineural hearing loss
Evidence codes: ISS sequence or structural similarity

Genes annotated directly (1):
- Mitf (melanocyte inducing transcription factor): ISS from MouseDO
